# VAC14

Organism: Homo sapiens
Source: Enrichr library BioPlex 2017
Set type: proteins that physically interact with the named protein or belong to its complex
Resource: http://bioplex.hms.harvard.edu/

Genes (21):
- ANK1 (ankyrin 1)
- ATP2B2 (ATPase plasma membrane Ca2+ transporting 2)
- ATP2B4 (ATPase plasma membrane Ca2+ transporting 4)
- CLCN7 (Cl-/H+ antiporter 7)
- DHODH (dihydroorotate dehydrogenase (quinone))
- ERGIC2 (ERGIC and golgi 2)
- ERGIC3 (ERGIC and golgi 3)
- FIG4 (FIG4 phosphoinositide 5-phosphatase)
- LNPK (lunapark, ER junction formation factor)
- MAVS (mitochondrial antiviral signaling protein)
- ME1 (malic enzyme 1)
- MPZL1 (myelin protein zero like 1)
- MTCH2 (mitochondrial carrier 2)
- PIKFYVE (phosphoinositide kinase, FYVE-type zinc finger containing)
- PRAF2 (PRA1 domain family member 2)
- QKI (QKI, KH domain containing RNA binding)
- RAB21 (RAB21, member RAS oncogene family)
- SLC26A6 (solute carrier family 26 member 6)
- SLMAP (sarcolemma associated protein)
- VAMP3 (vesicle associated membrane protein 3)
- ZMPSTE24 (zinc metallopeptidase STE24)
